pancreas (part 1 of 6)
Mus musculus, Alliance of Genome Resources curated wild-type expression

Identifier: EMAPA:17503
Parent terms: is a foregut-midgut junction gland; part of gut; part of foregut-midgut junction
Child terms with annotated genes: body of pancreas (7); head of pancreas (12); tail of pancreas (7); pancreas mesenchyme (93); pancreas parenchyma (187); pancreatic duct (131); dorsal pancreatic duct (6); endocrine pancreas (185); exocrine pancreas (96); pancreas epithelium (476); pancreas vasculature (19); pancreas lobe (83)
Aspect: anatomical structure

Genes expressed here (2886):
- Ube2o: (TS28, knock-in reporter) PMID:24194600
- Ahcy: (TS22, RNA in situ) PMID:14681479
- B4galt6: (TS23, RNA in situ) PMID:21267068; (TS22, RNA in situ) PMID:14681479
- Itch: (TS28, knock-in reporter) PMID:24194600
- Pbk: (TS23, RNA in situ) PMID:21267068; (TS22, RNA in situ) PMID:14681479
- Insrr: (TS26, RT-PCR) PMID:18554416; (TS21, RT-PCR) PMID:18554416; 2 more
- Ei24: (TS28, RT-PCR)
- Ephb4: (TS28, RT-PCR); (TS21, RNA in situ) PMID:16446123; 3 more
- Cbr1 (carbonyl reductase 1): (TS22, RNA in situ) PMID:12466854
- Hao1 (hydroxyacid oxidase 1, liver): (TS22, RNA in situ) PMID:14681479
- Dhx30 (DExH-box helicase 30): (TS28, knock-in reporter) PMID:24194600
- Man2b1 (mannosidase 2, alpha B1): (TS22, RNA in situ) PMID:14681479
- Dnttip1: (TS28, knock-in reporter) PMID:24194600
- Gmps: (TS22, RNA in situ) PMID:14681479
- Aqp11: (TS28, knock-in reporter) PMID:24194600
- Csl: (TS22, RNA in situ) PMID:17626619; (TS22, RNA in situ) PMID:14681479
- Yes1: (TS28, western) PMID:21901128
- Capn7: (TS28, knock-in reporter); (TS28, RT-PCR)
- Slc18a1: (TS28, RT-PCR)
- Stk11: (TS25, RNA in situ) PMID:10381580
- Nkx2-4: (TS22, RNA in situ) PMID:14681479
- Erf: (TS28, knock-in reporter) PMID:24194600
- Rras (RAS oncogene related): (TS28, RT-PCR)
- Schip1: (TS23, RNA in situ) PMID:21267068
- Paqr7: (TS28, RT-PCR) PMID:18769639
- Arhgef25: (TS23, RNA in situ) PMID:21267068
- Sufu: (TS28, knock-in reporter) PMID:24194600
- Mylip: (TS28, knock-in reporter) PMID:24194600
- Try5: (TS23, RNA in situ) PMID:21267068
- Oprk1: (TS28, RT-PCR)
- Ppl: (TS28, knock-in reporter) PMID:24194600
- Slc75a1: (TS28, knock-in reporter) PMID:24194600
- Mir326: (TS28, RT-PCR) PMID:17936263; (TS27, RT-PCR) PMID:17936263; 1 more
- Ctrl: (TS23, RNA in situ) PMID:21267068
- Sst: (TS27, immunohistochemistry) PMID:15739225; (TS27, immunohistochemistry) PMID:21856296; 25 more
- Psmg1 (proteasome (prosome, macropain) assembly chaperone 1): (TS22, RNA in situ) PMID:12466854; (TS28, northern) PMID:10872820
- Retreg2: (TS28, northern) PMID:19838196
- Chrd: (TS22, RNA in situ) PMID:14681479
- Cckar: (TS28, northern) PMID:10860839; (TS22, RT-PCR) PMID:10860839; 2 more
- Sephs2: (TS22, RNA in situ) PMID:14681479
- Slc17a5: (TS24, immunohistochemistry) PMID:16023578; (TS25, immunohistochemistry) PMID:16023578; 2 more
- Sdf4: (TS28, RT-PCR)
- Gfpt1 (glutamine fructose-6-phosphate transaminase 1): (TS22, RNA in situ) PMID:14681479; (TS28, knock-in reporter) PMID:24194600
- Plpp2 (phospholipid phosphatase 2): (TS22, RNA in situ) PMID:14681479; (TS23, RNA in situ) PMID:21267068
- Ppy: (TS20, RT-PCR) PMID:17448459; (TS20, RT-PCR) PMID:1811941; 20 more
- Retreg3: (TS28, northern) PMID:19838196
- Mir152: (TS28, RT-PCR) PMID:17936263; (TS27, RT-PCR) PMID:17936263; 1 more
- Gart: (TS22, RNA in situ) PMID:14681479; (TS22, RNA in situ) PMID:12466854
- Btrc: (TS28, knock-in reporter) PMID:24194600
- Il10rb: (TS22, RNA in situ) PMID:14681479; (TS22, RNA in situ) PMID:12466854
- Homer1: (TS22, RNA in situ) PMID:14681479
- Enpp2: (TS22, RNA in situ) PMID:14681479
- Aldh9a1: (TS22, RNA in situ) PMID:14681479
- Pds5a: (TS22, RNA in situ) PMID:14681479
- Suclg2: (TS22, RNA in situ) PMID:17626619; (TS22, RNA in situ) PMID:14681479; 1 more
- Gm41584: (TS23, RT-PCR) PMID:23040067; (TS21, RT-PCR) PMID:23040067
- Map2k2: (TS22, RNA in situ) PMID:14681479
- Scg3 (secretogranin III): (TS28, RT-PCR)
- Sorl1: (TS26, RNA in situ) PMID:9510025; (TS28, knock-in reporter) PMID:24194600
- Pepd: (TS28, RT-PCR)
- Htr1b: (TS28, knock-in reporter) PMID:24194600
- Ywhae: (TS22, RNA in situ) PMID:14681479
- Il34: (TS28, RT-PCR) PMID:20504948
- Mirg: (TS23, RNA in situ) PMID:22033866
- Phf14: (TS28, northern) PMID:22730381
- Ube2m (ubiquitin-conjugating enzyme E2M): (TS28, knock-in reporter) PMID:24194600
- Lep (leptin): (TS28, RT-PCR)
- Spink1: (TS20, RNA in situ) PMID:18386042; (TS21, RNA in situ) PMID:18386042; 5 more
- Hmgn5: (TS28, northern) PMID:10692437
- Atf2: (TS28, knock-in reporter) PMID:24194600
- Anks1: (TS28, knock-in reporter) PMID:24194600
- Stat5b: (TS28, RT-PCR)
- Suv39h1 (suppressor of variegation 3-9 1): (TS22, RNA in situ) PMID:14681479
- Cldn7: (TS20, immunohistochemistry) PMID:22275141; (TS20, RT-PCR) PMID:22275141; 4 more
- Pcgf1: (TS28, knock-in reporter) PMID:24194600
- Zfp689: (TS28, knock-in reporter) PMID:24194600
- Adi1: (TS22, RNA in situ) PMID:14681479; (TS23, RNA in situ) PMID:21267068
- Ihh: (TS20, RT-PCR) PMID:26932670
- Spa17: (TS28, western) PMID:11415432
- Ndufs5: (TS22, RNA in situ) PMID:14681479
- Pnp: (TS22, RNA in situ) PMID:14681479
- Ep400 (E1A binding protein p400): (TS28, knock-in reporter) PMID:24194600
- Abcb8: (TS22, RNA in situ) PMID:14681479
- Krt8: (TS23, RNA in situ) PMID:21267068
- Cldn11: (TS23, RT-PCR) PMID:22275141; (TS28, RT-PCR) PMID:22275141; 1 more
- Mrpl47: (TS28, knock-in reporter) PMID:24194600
- 4933427D14Rik: (TS28, knock-in reporter) PMID:24194600
- Rbm47: (TS23, RNA in situ) PMID:21267068; (TS28, western) PMID:24916387
- Enpp5: (TS28, knock-in reporter) PMID:24194600
- Rad1: (TS28, knock-in reporter) PMID:24194600
- Cdh2: (TS21, RT-PCR) PMID:8247017; (TS22, RT-PCR) PMID:8247017; 5 more
- Tmod2: (TS28, knock-in reporter) PMID:24194600
- Azgp1: (TS28, RT-PCR)
- Suclg1: (TS22, RNA in situ) PMID:14681479; (TS22, RNA in situ) PMID:17626619
- Ska2: (TS28, knock-in reporter) PMID:24194600
- Adora1: (TS28, knock-in reporter) PMID:24194600
- Mir291a: (TS23, RNA in situ) PMID:21267068
- Ptk2: (TS28, RT-PCR)
- Vars2: (TS22, RNA in situ) PMID:14681479
- Chmp2a (charged multivesicular body protein 2A): (TS23, RNA in situ) PMID:21267068
- Higd2a: (TS28, knock-in reporter) PMID:24194600
- Hoxc6: (TS20, RT-PCR) PMID:26450967; (TS21, RT-PCR) PMID:26450967; 2 more
- Itga6: (TS23, RNA in situ) PMID:21267068; (TS28, RT-PCR)
- Aldh4a1: (TS22, RNA in situ) PMID:14681479
- Ddx17: (TS23, RNA in situ) PMID:21267068
- Nsun5: (TS28, knock-in reporter) PMID:24194600
- Psme1: (TS28, knock-in reporter) PMID:24194600
- Mecom: (TS22, RNA in situ) PMID:14681479
- Dtymk: (TS23, RNA in situ) PMID:21267068; (TS22, RNA in situ) PMID:14681479
- Man1a2: (TS22, RNA in situ) PMID:14681479
- Scg5: (TS23, RT-PCR) PMID:26944677
- Eid2: (TS28, northern) PMID:14585496
- Idh1: (TS22, RNA in situ) PMID:14681479
- Hipk2: (TS21, RNA in situ) PMID:18772243; (TS23, RNA in situ) PMID:18772243; 3 more
- Ppm1k: (TS28, western) PMID:22589535
- Hhex: (TS26, RT-PCR) PMID:18554416; (TS23, RT-PCR) PMID:18554416; 1 more
- Cox5b: (TS22, RNA in situ) PMID:14681479
- Fanca: (TS28, western) PMID:11918676
- Lamtor1: (TS28, knock-in reporter) PMID:24194600
- Ppp2cb: (TS28, knock-in reporter) PMID:24194600
- Slc7a14 (solute carrier family 7 (cationic amino acid transporter, y+ system), member 14): (TS28, RT-PCR) PMID:24670872
- Ric8b: (TS28, knock-in reporter) PMID:24194600
- Vps13c: (TS28, knock-in reporter) PMID:24194600
- Cep250: (TS28, RT-PCR)
- Atp8a1: (TS28, RT-PCR)
- Kif11: (TS22, RNA in situ) PMID:14681479
- Ptpn23: (TS20, knock-in reporter) PMID:19378249
- Rps6ka2: (TS22, RNA in situ) PMID:14681479
- Lmbr1l: (TS28, RT-PCR); (TS28, knock-in reporter)
- Snai1 (snail family zinc finger 1): (TS21, RT-PCR) PMID:31323030
- Pycr2: (TS22, RNA in situ) PMID:14681479
- Gpr151: (TS28, RT-PCR)
- Cldn14: (TS22, RNA in situ) PMID:12466854
- Cox8a: (TS22, RNA in situ) PMID:14681479
- Pcdh17: (TS22, RNA in situ) PMID:14681479
- Fam20c: (TS28, knock-in reporter) PMID:24194600
- Inhbc: (TS24, RT-PCR) PMID:12666204; (TS23, RT-PCR) PMID:12666204; 5 more
- Nfs1: (TS22, RNA in situ) PMID:14681479
- Ctnnbip1: (TS28, knock-in reporter) PMID:24194600
- Ncbp3: (TS28, knock-in reporter) PMID:24194600
- Cdh5: (TS22, RNA in situ) PMID:14681479
- Muc1: (TS22, immunohistochemistry) PMID:26450967; (TS22, immunohistochemistry) PMID:40081783; 12 more
- Cog3: (TS28, knock-in reporter) PMID:24194600
- Fpgs: (TS22, RNA in situ) PMID:14681479; (TS28, RT-PCR)
- Ric8a: (TS28, knock-in reporter) PMID:24194600
- Gpc2: (TS28, knock-in reporter) PMID:24194600
- Map3k15: (TS23, RNA in situ) PMID:21267068
- Tank: (TS28, RT-PCR)
- Nr3c1: (TS28, RT-PCR) PMID:30698747; (TS22, RNA in situ) PMID:17609113
- Ascc2: (TS28, knock-in reporter) PMID:24194600
- Pml: (TS28, RT-PCR)
- Arhgef12: (TS28, knock-in reporter) PMID:24194600
- Gstm2: (TS22, RNA in situ) PMID:14681479
- Map2k6: (TS22, RNA in situ) PMID:14681479
- Ccnl2: (TS22, RNA in situ) PMID:14681479
- Drg1: (TS28, western) PMID:1280421
- Myb: (TS22, RNA in situ) PMID:14681479; (TS23, RNA in situ) PMID:21267068
- Ube3c (ubiquitin protein ligase E3C): (TS28, knock-in reporter) PMID:24194600; (TS22, RNA in situ) PMID:14681479
- Sirt6: (TS28, western) PMID:15795229
- Dnajc28 (DnaJ heat shock protein family (Hsp40) member C28): (TS28, knock-in reporter) PMID:24194600
- Nrg4: (TS21, RT-PCR) PMID:12399441; (TS28, RT-PCR) PMID:12399441; 1 more
- Arf3: (TS22, RNA in situ) PMID:14681479
- Timm22: (TS28, knock-in reporter) PMID:24194600
- Lrig1: (TS22, RNA in situ) PMID:14681479
- Rad54b: (TS22, RNA in situ) PMID:14681479
- Sox4: (TS23, RT-PCR) PMID:12815626; (TS23, RT-PCR) PMID:16306355; 9 more
- Gimap6: (TS28, knock-in reporter) PMID:24194600
- Notch2: (TS28, RT-PCR); (TS21, RNA in situ) PMID:15882997; 5 more
- Arhgap11a: (TS22, RNA in situ) PMID:14681479
- Foxa2: (TS22, RT-PCR) PMID:23471965; (TS22, RNA in situ) PMID:14681479; 14 more
- Macroh2a1: (TS22, RNA in situ) PMID:14681479
- Cd99: (TS28, immunohistochemistry) PMID:15978751
- Prdx2: (TS28, RT-PCR)
- Tekt2: (TS23, RT-PCR) PMID:18554416; (TS21, RT-PCR) PMID:18554416; 1 more
- Psmc4: (TS23, RNA in situ) PMID:21267068
- Gadd45g (growth arrest and DNA-damage-inducible 45 gamma): (TS22, RNA in situ) PMID:14681479
- Rnf186: (TS28, knock-in reporter) PMID:24194600
- Rps27l: (TS23, RNA in situ) PMID:21267068
- Fyn (Fyn proto-oncogene, Src family tyrosine kinase): (TS22, RNA in situ) PMID:14681479
- Polr1a (polymerase (RNA) I polypeptide A): (TS28, knock-in reporter) PMID:24194600; (TS22, RNA in situ) PMID:14681479
- Mir184: (TS24, RT-PCR) PMID:17936263; (TS27, RT-PCR) PMID:17936263; 1 more
- Chd2: (TS22, RNA in situ) PMID:14681479
- Fgf18: (TS21, RT-PCR) PMID:12666204; (TS22, RT-PCR) PMID:12666204; 5 more
- Uqcrc2: (TS23, RNA in situ) PMID:21267068; (TS22, RNA in situ) PMID:14681479
- Stat3 (signal transducer and activator of transcription 3): (TS28, RT-PCR)
- Ndufv3: (TS22, RNA in situ) PMID:12466854
- Mir335: (TS27, RT-PCR) PMID:17936263; (TS28, RT-PCR) PMID:17936263; 1 more
- Amy: (TS21, immunohistochemistry) PMID:7867492; (TS24, western) PMID:8543783; 45 more
- Lrp4: (TS26, RT-PCR) PMID:30352686
- Lss (lanosterol synthase): (TS22, RNA in situ) PMID:12466854; (TS22, RNA in situ) PMID:14681479
- Plpp3: (TS28, knock-in reporter) PMID:24194600
- Znhit3: (TS23, RNA in situ) PMID:21267068
- Mga: (TS20, knock-in reporter) PMID:29066359
- Mmd: (TS28, RT-PCR) PMID:18769639; (TS21, RT-PCR) PMID:18769639; 2 more
- Iars1: (TS22, RNA in situ) PMID:14681479
- Slit2: (TS22, RNA in situ) PMID:14681479
- Glrx3: (TS28, knock-in reporter) PMID:24194600
- Chst3: (TS28, RT-PCR); (TS28, knock-in reporter)
- Ptf1a: (TS21, RT-PCR) PMID:8861960; (TS21, RT-PCR) PMID:22372950; 45 more
- Adsl: (TS28, knock-in reporter) PMID:24194600; (TS22, RNA in situ) PMID:14681479
- Acadsb: (TS22, RNA in situ) PMID:14681479
- Esrp1: (TS20, RNA in situ) PMID:23233200
- Hsd11b1: (TS22, RNA in situ) PMID:14681479
- Dusp10: (TS22, RNA in situ) PMID:14681479
- Sox5: (TS20, RT-PCR) PMID:12815626; (TS20, RNA in situ) PMID:12815626; 4 more
- Cyp2b19: (TS22, RNA in situ) PMID:14681479
- Igfbp7: (TS28, RT-PCR)
- Acat2: (TS22, RNA in situ) PMID:14681479
- Vtn: (TS23, RNA in situ) PMID:21267068
- Stam2: (TS26, knock-in reporter) PMID:22143071; (TS25, knock-in reporter) PMID:22143071; 3 more
- Sox8: (TS23, RT-PCR) PMID:16306355; (TS23, RT-PCR) PMID:12815626; 4 more
- Ift88: (TS28, knock-in reporter) PMID:24194600
- Man1a: (TS22, RNA in situ) PMID:14681479
- Hpn: (TS28, RT-PCR) PMID:12744720; (TS23, RNA in situ) PMID:21267068
- Cr1l (complement C3b/C4b receptor 1 like): (TS28, knock-in reporter) PMID:24194600
- Serpinb13 (serine (or cysteine) peptidase inhibitor, clade B (ovalbumin), member 13): (TS24, immunohistochemistry) PMID:33827974
- Lamb3: (TS28, RT-PCR)
- Nfkbia: (TS21, RT-PCR) PMID:31323030
- Dpm3: (TS28, knock-in reporter) PMID:24194600
- Cpt1a: (TS23, RNA in situ) PMID:21267068; (TS22, RNA in situ) PMID:14681479
- Rab3gap2: (TS28, knock-in reporter) PMID:24194600
- Rbm4b: (TS28, knock-in reporter) PMID:24194600
- Ldha: (TS22, RNA in situ) PMID:14681479
- Pck2: (TS22, RNA in situ) PMID:14681479
- Atp5pd: (TS22, RNA in situ) PMID:14681479
- Mgat4a: (TS22, RNA in situ) PMID:14681479
- Prkcz (protein kinase C, zeta): (TS28, RT-PCR); (TS22, RNA in situ) PMID:14681479
- Plcd3: (TS22, RNA in situ) PMID:14681479
- Atp6v0c: (TS22, RNA in situ) PMID:14681479
- Vav1: (TS28, northern) PMID:8710375
- Mir218-2: (TS24, RT-PCR) PMID:19913497; (TS22, RT-PCR) PMID:19913497
- Ctsc: (TS28, RT-PCR)
- Ivns1abp: (TS23, RNA in situ) PMID:21267068
- Hbp1: (TS23, RNA in situ) PMID:21267068
- Tlx1: (TS21, knock-in reporter) PMID:11356032; (TS20, RNA in situ) PMID:11356032; 7 more
- Hoxb6: (TS22, RT-PCR) PMID:26450967; (TS21, RT-PCR) PMID:26450967; 2 more
- Cldn1: (TS23, RT-PCR) PMID:22275141; (TS28, RT-PCR) PMID:22275141; 1 more
- Zfpl1: (TS28, knock-in reporter) PMID:24194600
- Ugt1a6a: (TS22, RNA in situ) PMID:14681479
- Fdft1: (TS22, RNA in situ) PMID:14681479
- Neurog2: (TS22, RNA in situ) PMID:17953485; (TS22, RNA in situ) PMID:14681479
- Nmral1: (TS28, knock-in reporter) PMID:24194600; (TS23, RNA in situ) PMID:21267068
- Brca2: (TS28, RT-PCR)
- Atrx: (TS22, RNA in situ) PMID:14681479
- Rbms1: (TS28, knock-in reporter) PMID:24194600
- Acaa2: (TS22, RNA in situ) PMID:14681479
- Usp10: (TS28, RT-PCR)
- Alg11: (TS28, knock-in reporter) PMID:24194600
- Suz12: (TS22, knock-in reporter) PMID:19535498; (TS22, RNA in situ) PMID:19535498
- Plxna4: (TS22, RNA in situ) PMID:15661641
- Syne3: (TS28, knock-in reporter) PMID:24194600
- Cited1: (TS23, RNA in situ) PMID:21267068
- Klf9: (TS28, knock-in reporter) PMID:24194600
- Dbt: (TS22, RNA in situ) PMID:14681479
- Gmpr2: (TS22, RNA in situ) PMID:14681479
- Adam9: (TS22, RT-PCR) PMID:15739225; (TS20, immunohistochemistry) PMID:15739225; 6 more
- Tmem86a: (TS23, RNA in situ) PMID:21267068
- Dlg1: (TS22, knock-in reporter) PMID:11238884
- Dcc: (TS28, RT-PCR) PMID:8570174; (TS21, immunohistochemistry) PMID:12798294
- Sfrp5: (TS21, RT-PCR) PMID:18554416; (TS26, RT-PCR) PMID:18554416; 1 more
- Cdk5r1: (TS22, RNA in situ) PMID:14681479
- Llgl2: (TS28, knock-in reporter) PMID:24194600
- Ube3b: (TS22, RNA in situ) PMID:14681479
- Zfp871: (TS28, knock-in reporter) PMID:24194600
- Adra2a: (TS28, knock-in reporter) PMID:24194600
- Dnajb12: (TS28, knock-in reporter) PMID:24194600
- Paxbp1: (TS22, RNA in situ) PMID:14681479; (TS22, RNA in situ) PMID:12466854
- Mafb: (TS22, RT-PCR) PMID:26450967; (TS23, RNA in situ) PMID:21267068; 7 more
- Serpina1b: (TS23, RNA in situ) PMID:21267068
- Umps: (TS22, RNA in situ) PMID:14681479
- Acaa1b: (TS23, RNA in situ) PMID:21267068
- Mknk1: (TS23, RNA in situ) PMID:21267068; (TS22, RNA in situ) PMID:14681479
- Mxd1 (MAX dimerization protein 1): (TS22, RNA in situ) PMID:14681479
- Taf10: (TS20, RNA in situ) PMID:12773572
- Esd: (TS22, RNA in situ) PMID:14681479
- Sema5a: (TS28, RT-PCR); (TS22, RNA in situ) PMID:14681479; 1 more
- Tmpo: (TS28, RT-PCR); (TS22, RNA in situ) PMID:14681479
- Synrg: (TS28, knock-in reporter) PMID:24194600
- Svep1 (sushi, von Willebrand factor type A, EGF and pentraxin domain containing 1): (TS28, knock-in reporter) PMID:24194600
- Hic1: (TS20, RNA in situ) PMID:10072440; (TS22, RNA in situ) PMID:10072440
- Esrp2 (epithelial splicing regulatory protein 2): (TS23, RNA in situ) PMID:21267068
- Mir16-2: (TS24, RT-PCR) PMID:17936263; (TS27, RT-PCR) PMID:17936263; 1 more
- Fzd5: (TS22, RT-PCR) PMID:26450967; (TS28, knock-in reporter) PMID:24194600; 1 more
- C9orf72: (TS28, knock-in reporter) PMID:24194600
- Gast: (TS26, RT-PCR) PMID:18554416; (TS23, RT-PCR) PMID:18554416; 3 more
- Bnip3l: (TS22, RNA in situ) PMID:14681479
- Sostdc1: (TS28, knock-in reporter) PMID:24194600; (TS28, knock-in reporter) PMID:23994639
- Fbp2: (TS28, RT-PCR)
- Gcsh: (TS22, RNA in situ) PMID:14681479
- Rap1gap: (TS23, RNA in situ) PMID:21267068
- Ezh2: (TS24, immunohistochemistry) PMID:21630475; (TS20, immunohistochemistry) PMID:21630475; 3 more
- Mdm2: (TS28, RT-PCR)
- Crabp2: (TS26, RT-PCR) PMID:18554416; (TS21, RT-PCR) PMID:18554416; 1 more
- Rgp1: (TS28, knock-in reporter) PMID:24194600
- Ssc5d: (TS28, RT-PCR) PMID:21217009
- Srebf1: (TS22, RNA in situ) PMID:14681479
- Glb1: (TS22, RNA in situ) PMID:14681479
- Nfe2l2: (TS22, RNA in situ) PMID:17609113; (TS22, RNA in situ) PMID:14681479
- Eef1b2: (TS28, RT-PCR) PMID:24589776; (TS27, RT-PCR) PMID:24589776
- Atxn7: (TS28, western) PMID:12039035
- Cacnb2: (TS28, knock-in reporter) PMID:24194600
- Mmp15: (TS22, RNA in situ) PMID:14681479; (TS28, knock-in reporter) PMID:24194600
- Alg10: (TS22, RNA in situ) PMID:14681479
- Trpc6: (TS28, knock-in reporter) PMID:24194600
- Tm4sf20: (TS26, RT-PCR) PMID:21750032; (TS21, RT-PCR) PMID:21750032
- Zfp143: (TS22, RNA in situ) PMID:17609113
- Brd4: (TS22, RNA in situ) PMID:17609113
- Pcbd1: (TS23, RNA in situ) PMID:21267068
- Sdhc: (TS22, RNA in situ) PMID:14681479; (TS22, RNA in situ) PMID:17626619
- Mdh2 (malate dehydrogenase 2, NAD (mitochondrial)): (TS22, RNA in situ) PMID:17626619; (TS22, RNA in situ) PMID:14681479
- Fzd6: (TS20, RT-PCR) PMID:26450967; (TS23, RNA in situ) PMID:21267068; 3 more
- Hgd: (TS22, RNA in situ) PMID:14681479
- Socs1: (TS28, knock-in reporter) PMID:24194600
- Cda: (TS23, RNA in situ) PMID:21267068; (TS22, RNA in situ) PMID:14681479
- Commd3: (TS23, RNA in situ) PMID:21267068
- Pcyt1b: (TS28, RT-PCR) PMID:12842190; (TS22, RNA in situ) PMID:14681479
- Fst: (TS25, RNA in situ) PMID:7619733
- Gm42253 (predicted gene, 42253): (TS21, RT-PCR) PMID:23040067
- mt-Atp6: (TS22, RNA in situ) PMID:14681479
- Satb1: (TS28, knock-in reporter) PMID:24194600
- Sucla2: (TS22, RNA in situ) PMID:14681479; (TS22, RNA in situ) PMID:17626619
- Asns: (TS23, RNA in situ) PMID:21267068
- Tac4: (TS28, RT-PCR) PMID:12383518
- Rnf25: (TS28, knock-in reporter) PMID:24194600
- Nt5dc2: (TS23, RNA in situ) PMID:21267068
- Ginm1: (TS28, knock-in reporter) PMID:24194600
- Casp12: (TS28, RT-PCR); (TS28, knock-in reporter)
- Nr2f1: (TS20, RNA in situ) PMID:7708064
- Psph: (TS22, RNA in situ) PMID:14681479
- Kif15: (TS22, RNA in situ) PMID:14681479
- Arx: (TS22, RNA in situ) PMID:17953485; (TS22, RNA in situ) PMID:14681479; 12 more
- Cdc45: (TS22, RNA in situ) PMID:10051334
- Mir149 (microRNA 149): (TS27, RT-PCR) PMID:17936263; (TS28, RT-PCR) PMID:17936263; 1 more
- Rian: (TS23, RNA in situ) PMID:21855964
- Fam234a: (TS23, RNA in situ) PMID:21267068
- Crhr2: (TS28, RT-PCR) PMID:15514029
- Tkt: (TS22, RNA in situ) PMID:14681479
- Inhbe: (TS24, RT-PCR) PMID:12666204; (TS23, RT-PCR) PMID:12666204; 5 more
- Ctdsp1 (CTD small phosphatase 1): (TS28, knock-in reporter) PMID:24194600
- Uchl5: (TS23, RNA in situ) PMID:21267068
- Stxbp2: (TS23, RNA in situ) PMID:21267068
- Slc2a2: (TS28, RT-PCR) PMID:24487024; (TS28, immunohistochemistry) PMID:10825208; 1 more
- Ap2m1: (TS22, RNA in situ) PMID:14681479
- Med11: (TS28, knock-in reporter) PMID:24194600
- Snapin: (TS28, knock-in reporter) PMID:24194600
- Cnot10: (TS28, western) PMID:21741365
- Pax4 (paired box 4): (TS20, RT-PCR) PMID:10567552; (TS23, RT-PCR) PMID:26944677; 5 more
- Wdr36: (TS28, knock-in reporter) PMID:24194600; (TS23, RNA in situ) PMID:21267068
- Prelp: (TS28, knock-in reporter) PMID:24194600
- Melk: (TS23, RNA in situ) PMID:21267068; (TS22, RNA in situ) PMID:14681479
- Sod2: (TS22, immunohistochemistry) PMID:21710439; (TS24, RNA in situ) PMID:21710439; 11 more
- Plekha3: (TS28, knock-in reporter) PMID:24194600
- Asf1a: (TS28, knock-in reporter) PMID:24194600
- Plin4: (TS28, knock-in reporter) PMID:24194600
- Mlycd: (TS22, RNA in situ) PMID:14681479
- Txndc12: (TS22, RNA in situ) PMID:14681479
- Chd4: (TS28, knock-in reporter) PMID:24194600
- Sbds: (TS28, western) PMID:16914746
- Akap8: (TS22, RNA in situ) PMID:14681479
- Prdx6: (TS23, RNA in situ) PMID:21267068; (TS22, RNA in situ) PMID:14681479
- Zbtb32: (TS28, knock-in reporter) PMID:24194600
- Actr10: (TS22, RNA in situ) PMID:14681479
- Stat5a: (TS28, RT-PCR)
- Xbp1: (TS23, RT-PCR) PMID:20668028; (TS24, RNA in situ) PMID:7693055; 2 more
- Arid1a: (TS22, RNA in situ) PMID:14681479
- Atp5po: (TS28, knock-in reporter) PMID:24194600; (TS22, RNA in situ) PMID:14681479; 1 more
- Efna4: (TS20, RT-PCR) PMID:16446123; (TS22, RT-PCR) PMID:16446123; 1 more
- Unc13b: (TS28, knock-in reporter) PMID:24194600
- Pax2: (TS24, RNA in situ) PMID:1723950
- Gcn1: (TS26, RT-PCR) PMID:32324833
- Bmp2: (TS20, RT-PCR) PMID:26450967
- Pcp4l1: (TS28, knock-in reporter) PMID:24194600
- Tmem106b: (TS28, knock-in reporter) PMID:24194600
- Lrp1 (low density lipoprotein receptor-related protein 1): (TS28, knock-in reporter) PMID:24194600
- Adnp2: (TS28, RT-PCR) PMID:18179478
- Tet3: (TS28, RT-PCR) PMID:20639862
- Rgs4: (TS28, RT-PCR); (TS28, knock-in reporter)
- Tle6: (TS28, RT-PCR) PMID:18804437; (TS23, RNA in situ) PMID:21267068; 3 more
- Foxa1: (TS23, immunohistochemistry) PMID:15567715; (TS28, immunohistochemistry) PMID:15567715; 3 more
- Gls2: (TS22, RNA in situ) PMID:14681479
- Ccrl2: (TS28, RT-PCR)
- Arhgap5: (TS22, RNA in situ) PMID:17953485; (TS22, RNA in situ) PMID:14681479
- Kpna2: (TS22, RNA in situ) PMID:14681479; (TS28, RT-PCR)
- Hemgn: (TS28, knock-in reporter) PMID:24194600
- Ttr: (TS23, RNA in situ) PMID:21267068
- Pccb: (TS28, knock-in reporter) PMID:24194600
- Gstt2: (TS28, RT-PCR)
- Xrcc1: (TS28, RT-PCR)
- Ca2: (TS22, RNA in situ) PMID:14681479
- Lpl: (TS22, RNA in situ) PMID:14681479
- Pla2g5: (TS22, RNA in situ) PMID:14681479; (TS23, RNA in situ) PMID:21267068
- Acta2: (TS26, immunohistochemistry) PMID:12917290
- Dtx2: (TS23, RNA in situ) PMID:21267068
- Scn11a: (TS28, RT-PCR)
- Nfyb: (TS22, RNA in situ) PMID:14681479
- Emc6: (TS28, knock-in reporter) PMID:24194600
- Ambp (alpha 1 microglobulin/bikunin precursor): (TS23, RT-PCR) PMID:18554416; (TS26, RT-PCR) PMID:18554416; 4 more
- Cryzl1: (TS22, RNA in situ) PMID:14681479
- Lrp6: (TS23, RNA in situ) PMID:21267068; (TS22, RNA in situ) PMID:14681479
- Aldh1a2: (TS22, RNA in situ) PMID:14681479; (TS20, RT-PCR) PMID:23142317; 1 more
- Ctnna1: (TS22, RNA in situ) PMID:14681479
- Rest: (TS21, RNA in situ) PMID:7871435
- Zfp354a: (TS28, RT-PCR)
- Rab20: (TS28, knock-in reporter) PMID:24194600
- Csnk2a1: (TS28, RT-PCR)
- Ndufs7: (TS22, RNA in situ) PMID:14681479
- Qsox1: (TS21, immunohistochemistry) PMID:18034316; (TS23, RNA in situ) PMID:21267068
- Cdc73: (TS28, RT-PCR) PMID:18212049
- Cilk1: (TS28, knock-in reporter) PMID:24194600
- Tmem254: (TS23, RNA in situ) PMID:21267068
- Stxbp1: (TS28, knock-in reporter) PMID:24194600
- Ifitm3: (TS23, RNA in situ) PMID:21267068
- Leprotl1: (TS28, knock-in reporter) PMID:24194600
- Smc4 (structural maintenance of chromosomes 4): (TS22, RNA in situ) PMID:14681479
- Cd81: (TS22, RNA in situ) PMID:14681479
- Slc19a1: (TS22, RNA in situ) PMID:12466854; (TS22, RNA in situ) PMID:14681479
- Ppp3ca: (TS23, RNA in situ) PMID:21267068
- Selenop: (TS22, RNA in situ) PMID:18956332; (TS21, RNA in situ) PMID:18956332; 4 more
- Tiprl (TIP41, TOR signalling pathway regulator-like (S. cerevisiae)): (TS28, knock-in reporter) PMID:24194600
- Ier5l: (TS23, RNA in situ) PMID:21267068
- Cdca7l: (TS23, RNA in situ) PMID:21267068
- Dhx40: (TS28, knock-in reporter) PMID:24194600
- Prkar1b: (TS22, RNA in situ) PMID:14681479
- Setd6: (TS28, knock-in reporter) PMID:24194600
- Zfp219: (TS22, RNA in situ) PMID:17609113; (TS28, RT-PCR) PMID:20940257
- Rnaset2a: (TS22, RNA in situ) PMID:14681479; (TS23, RNA in situ) PMID:21267068
- Tcte2: (TS23, RNA in situ) PMID:21267068
- Map3k7: (TS28, knock-in reporter) PMID:24194600; (TS21, immunohistochemistry) PMID:12711537; 1 more
- Tada1: (TS28, knock-in reporter) PMID:24194600
- Add3: (TS23, RNA in situ) PMID:21267068
- Nkx2-2: (TS24, RT-PCR) PMID:17936263; (TS26, RT-PCR) PMID:18554416; 14 more
- Ctbp2: (TS23, RNA in situ) PMID:21267068
- Iws1: (TS28, immunohistochemistry) PMID:30208029
- Tfam: (TS22, RNA in situ) PMID:17609113
- Brms1: (TS28, knock-in reporter) PMID:24194600
- Vasn: (TS20, knock-in reporter) PMID:22426063; (TS25, knock-in reporter) PMID:22426063
- Dnajc16: (TS28, knock-in reporter) PMID:24194600; (TS22, RNA in situ) PMID:14681479
- Baz1b: (TS22, RNA in situ) PMID:17609113
- Cxcr4 (C-X-C motif chemokine receptor 4): (TS20, RNA in situ) PMID:20003423
- Hoxd10: (TS22, RNA in situ) PMID:14681479
- Pold2: (TS28, knock-in reporter) PMID:24194600
- Slitrk6: (TS22, RNA in situ) PMID:14643680
- C1qtnf5: (TS28, knock-in reporter) PMID:24194600
- Cckbr: (TS28, RT-PCR) PMID:10860839; (TS23, RT-PCR) PMID:10860839; 1 more
- mt-Co3: (TS22, RNA in situ) PMID:14681479
- Pcx (pyruvate carboxylase): (TS22, RNA in situ) PMID:14681479; (TS28, knock-in reporter) PMID:24194600
- Pom121: (TS28, knock-in reporter) PMID:24194600
- Zfp36: (TS28, RT-PCR)
- Tspan18: (TS28, knock-in reporter) PMID:24194600
- Inha: (TS22, RT-PCR) PMID:12666204; (TS24, RT-PCR) PMID:12666204; 5 more
- Hsd17b12: (TS22, RNA in situ) PMID:14681479
- Ryk (receptor-like tyrosine kinase): (TS22, RNA in situ) PMID:14681479; (TS28, RT-PCR)
- Nrn1l: (TS28, knock-in reporter) PMID:24194600
- Dyrk3: (TS28, northern) PMID:11159515
- Clpx: (TS28, knock-in reporter) PMID:24194600
- Ogn (osteoglycin): (TS28, knock-in reporter) PMID:24194600
- Cdca5: (TS28, knock-in reporter) PMID:24194600
- Yap1: (TS24, immunohistochemistry) PMID:26378466; (TS20, immunohistochemistry) PMID:31323030
- Tmed3: (TS23, RNA in situ) PMID:21267068; (TS28, knock-in reporter) PMID:24194600
- St18: (TS23, RT-PCR) PMID:18554416; (TS26, RT-PCR) PMID:18554416; 2 more
- Ext2: (TS22, RNA in situ) PMID:14681479
- Cd2ap: (TS28, western) PMID:18177421
- Rab36 (RAB36, member RAS oncogene family): (TS28, knock-in reporter) PMID:24194600
- Rnf121: (TS28, knock-in reporter) PMID:24194600
- Fbxo30: (TS28, knock-in reporter) PMID:24194600
- Dhx16: (TS28, knock-in reporter) PMID:24194600
- Ppp1r9b: (TS28, knock-in reporter) PMID:24194600
- Apbb1: (TS22, RNA in situ) PMID:14681479
- Stx3 (syntaxin 3): (TS28, knock-in reporter) PMID:24194600
- Rtraf: (TS28, knock-in reporter) PMID:24194600
- Cat: (TS22, RNA in situ) PMID:14681479
- Tex2: (TS28, knock-in reporter) PMID:24194600
- Dnajc7: (TS28, knock-in reporter) PMID:24194600
- Efnb2: (TS21, RNA in situ) PMID:16446123; (TS20, RT-PCR) PMID:16446123; 2 more
- Jag2: (TS20, RT-PCR) PMID:19501159; (TS23, RT-PCR) PMID:19501159; 6 more
- Mir344b: (TS28, RT-PCR) PMID:27034842
- Penk: (TS28, RT-PCR); (TS22, RNA in situ) PMID:14681479
- Nsun7: (TS28, knock-in reporter) PMID:24194600
- Kifc1: (TS22, RNA in situ) PMID:14681479
- Esr1: (TS22, RNA in situ) PMID:14681479
- Tgfbr2: (TS27, RT-PCR) PMID:12666204; (TS23, immunohistochemistry) PMID:9879710; 10 more
- Ppib: (TS27, RNA in situ) PMID:26378466
- Syt7: (TS22, RNA in situ) PMID:14681479
- Acadm: (TS28, knock-in reporter) PMID:24194600; (TS28, northern) PMID:10754102; 1 more
- Wtip: (TS28, knock-in reporter) PMID:24194600
- Adcy6: (TS28, knock-in reporter) PMID:24194600
